plasma lipoprotein particle oxidation
Rattus norvegicus, Gene Ontology annotations

The modification of a lipid or protein within a plasma lipoprotein particle by oxidation of the lipid or one or more amino acids.

Identifier: GO:0034441
Parent terms: is a plasma lipoprotein particle remodeling
Aspect: biological process
Evidence codes: IEA electronic annotation; ISO sequence orthology

Genes annotated directly (1):
- Pla2g7 (phospholipase A2 group VII): involved in, IEA; ISO
